L-histidine biosynthetic process
Nakaseomyces glabratus CBS 138, Gene Ontology annotations

The chemical reactions and pathways resulting in the formation of L-histidine, 2-amino-3-(1H-imidazol-4-yl)propanoic acid.

Identifier: GO:0000105
Synonyms: histidine anabolism; histidine biosynthesis; histidine formation; histidine synthesis
Parent terms: is a amino acid biosynthetic process; is a aromatic amino acid biosynthetic process; is a imidazole-containing compound metabolic process; is a proteinogenic amino acid biosynthetic process
Aspect: biological process
Evidence codes: IEA electronic annotation; IMP mutant phenotype

Genes annotated directly (2):
- HIS1 (ATP phosphoribosyltransferase): acts upstream of or within, IEA
- HIS3 (imidazoleglycerol-phosphate dehydratase HIS3): acts upstream of or within, IMP PMID:8522176
